Relations of Homo sapiens BARX2 in curated interaction databases, through Pathway Commons

BARX2 interacts with FHL2 (IntAct/BioGRID) [PMID 32296183]; FHL3 (IntAct/BioGRID) [PMID 32296183]; SRF (HPRD) [PMID 11278942].